negative regulation of steroid metabolic process
Homo sapiens, Gene Ontology annotations

Any process that stops, prevents, or reduces the frequency, rate or extent of the chemical reactions and pathways involving steroids.

Identifier: GO:0045939
Synonyms: down regulation of steroid metabolic process; down-regulation of steroid metabolic process; downregulation of steroid metabolic process; negative regulation of steroid metabolism
Parent terms: is a regulation of steroid metabolic process; is a negative regulation of lipid metabolic process
Regulates: negatively regulates steroid metabolic process
Child terms with annotated genes: negative regulation of steroid biosynthetic process (28); negative regulation of cholesterol metabolic process (15)
Aspect: biological process
Evidence codes: IC inferred by curator; ISS sequence or structural similarity

Genes annotated directly (3):
- ABCA2 (ATP binding cassette subfamily A member 2): acts upstream of, ISS (occurs in Schwann cell) PMID:24201375
- UGT1A1 (UDP glucuronosyltransferase family 1 member A1): involved in, IC PMID:19996319
- UGT1A8 (UDP glucuronosyltransferase family 1 member A8): involved in, IC PMID:19996319

Further genes annotated to more specific terms (31):
SCAP, MARCHF6, NR0B1, FGF19, INSIG1, GGCX, FANCD2OS, GFI1, CHLSN, ERLIN2, ERLIN1, MIR548P, CH25H, MIR342, DKK3, REST, BMP5, MIR185, BMP2, MIR33A, SNAI1, WNT4, APOE, NFKB1, PROX1,
MIR27A, MIR27B, SNAI2, MIR98, MIR30C1, DKKL1
